microRNA set: club cell differentiation (GO:0060486)
Species: Homo sapiens
Database: miEAA, GO Annotations indirect mature

microRNAs (99):
- hsa-miR-339-5p
- hsa-miR-605-3p
- hsa-miR-3912-5p
- hsa-miR-3672
- hsa-miR-1468-3p
- hsa-miR-548f-5p
- hsa-miR-6810-3p
- hsa-miR-3185
- hsa-miR-656-3p
- hsa-miR-301b-3p
- hsa-miR-548aw
- hsa-miR-548c-3p
- hsa-miR-605-5p
- hsa-miR-3666
- hsa-miR-6893-3p
- hsa-miR-6805-3p
- hsa-miR-4650-3p
- hsa-miR-4668-3p
- hsa-miR-520b-3p
- hsa-miR-130b-3p
- hsa-miR-4524a-3p
- hsa-miR-130a-3p
- hsa-miR-590-3p
- hsa-miR-626
- hsa-miR-8055
- hsa-miR-512-3p
- hsa-miR-302c-3p
- hsa-miR-548g-5p
- hsa-miR-6757-3p
- hsa-miR-8059
- hsa-miR-301a-3p
- hsa-miR-624-3p
- hsa-miR-519c-3p
- hsa-miR-6864-3p
- hsa-miR-302d-3p
- hsa-miR-3134
- hsa-miR-6857-5p
- hsa-miR-19b-3p
- hsa-miR-106b-5p
- hsa-miR-6876-3p
- hsa-miR-4803
- hsa-miR-541-3p
- hsa-miR-6769a-5p
- hsa-miR-519d-3p
- hsa-miR-526b-3p
- hsa-miR-491-5p
- hsa-miR-1277-5p
- hsa-miR-93-5p
- hsa-miR-1246
- hsa-miR-548aj-5p
- hsa-miR-106a-5p
- hsa-miR-548x-5p
- hsa-miR-520e-3p
- hsa-miR-373-3p
- hsa-miR-3714
- hsa-miR-4450
- hsa-miR-129-5p
- hsa-miR-190a-3p
- hsa-miR-519a-3p
- hsa-miR-6773-3p
- hsa-miR-520a-3p
- hsa-miR-520d-3p
- hsa-miR-124-3p
- hsa-miR-302b-3p
- hsa-miR-5011-5p
- hsa-miR-20b-5p
- hsa-miR-520c-3p
- hsa-miR-6801-3p
- hsa-miR-302a-3p
- hsa-miR-431-5p
- hsa-miR-372-3p
- hsa-miR-1228-3p
- hsa-miR-331-3p
- hsa-miR-4471
- hsa-miR-192-5p
- hsa-miR-19a-3p
- hsa-miR-519b-3p
- hsa-miR-454-3p
- hsa-miR-17-5p
- hsa-miR-92a-2-5p
- hsa-miR-6769b-5p
- hsa-miR-654-5p
- hsa-miR-1197
- hsa-miR-3529-5p
- hsa-miR-4775
- hsa-miR-4451
- hsa-miR-20a-5p
- hsa-miR-302e
- hsa-miR-21-5p
- hsa-miR-370-3p
- hsa-miR-3924
- hsa-miR-4295
- hsa-miR-5691
- hsa-miR-335-3p
- hsa-miR-379-5p
- hsa-miR-6134
- hsa-miR-92a-3p
- hsa-miR-6748-3p
- hsa-miR-4517
